# malignant peripheral nerve sheath tumor

Organism: Homo sapiens
Source: Harmonizome dataset DISEASES Text-mining Gene-Disease Association Evidence Scores
Set type: disease
Association: gene-disease associations from automated text-mining of biomedical literature
Measurement: association by text-mining

Genes (126):
- NF1 (neurofibromin 1)
- B3GAT1 (beta-1,3-glucuronyltransferase 1)
- TLE1 (TLE family member 1, transcriptional corepressor)
- ENO2 (enolase 2)
- SS18 (SS18 subunit of BAF chromatin remodeling complex)
- MLANA (melan-A)
- SMARCB1 (SWI/SNF related BAF chromatin remodeling complex subunit B1)
- CD34 (CD34 molecule)
- MB (myoglobin)
- MYOG (myogenin)
- TP53 (tumor protein p53)
- SSX1 (SSX family member 1)
- NF2 (NF2, moesin-ezrin-radixin like (MERLIN) tumor suppressor)
- KCNRG (potassium channel regulator)
- EYA4 (EYA transcriptional coactivator and phosphatase 4)
- MYOD1 (myogenic differentiation 1)
- NRG1 (neuregulin 1)
- RALA (RAS like proto-oncogene A)
- NFIC (nuclear factor I C)
- NFIX (nuclear factor I X)
- KCNK12 (potassium two pore domain channel subfamily K member 12)
- MAPK8IP1 (mitogen-activated protein kinase 8 interacting protein 1)
- SOX10 (SRY-box transcription factor 10)
- SYP (synaptophysin)
- PDGFRB (platelet derived growth factor receptor beta)
- KDM4B (lysine demethylase 4B)
- S100P (S100 calcium binding protein P)
- EFNA3 (ephrin A3)
- PDGFRA (platelet derived growth factor receptor alpha)
- GEMIN4 (gem nuclear organelle associated protein 4)
- MIB1 (MIB E3 ubiquitin protein ligase 1)
- HMMR (hyaluronan mediated motility receptor)
- MAP2K2 (mitogen-activated protein kinase kinase 2)
- ILF3 (interleukin enhancer binding factor 3)
- CCN5 (cellular communication network factor 5)
- DDX5 (DEAD-box helicase 5)
- SMUG1 (single-strand-selective monofunctional uracil-DNA glycosylase 1)
- SCYL1 (SCY1 like pseudokinase 1)
- NNAT (neuronatin)
- CDKN2A (cyclin dependent kinase inhibitor 2A)
- DHX15 (DEAH-box helicase 15)
- ADNP (activity dependent neuroprotector homeobox)
- CD99 (CD99 molecule (Xg blood group))
- ARTN (artemin)
- SSX4 (SSX family member 4)
- SSX4B (SSX family member 4B)
- AP3B1 (adaptor related protein complex 3 subunit beta 1)
- NGFR (nerve growth factor receptor)
- NOP53 (NOP53 ribosome biogenesis factor)
- NEK2 (NIMA related kinase 2)
- RPS6KB1 (ribosomal protein S6 kinase B1)
- CLDN1 (claudin 1)
- MITF (melanocyte inducing transcription factor)
- CLDN7 (claudin 7)
- CCN3 (cellular communication network factor 3)
- GFAP (glial fibrillary acidic protein)
- NES (nestin)
- ATF2 (activating transcription factor 2)
- CCN4 (cellular communication network factor 4)
- EGFR (epidermal growth factor receptor)
- CD68 (CD68 molecule)
- MIR214 (microRNA 214)
- AGO2 (argonaute RISC catalytic component 2)
- ITGB4 (integrin subunit beta 4)
- CDKN2D (cyclin dependent kinase inhibitor 2D)
- MTOR (mechanistic target of rapamycin kinase)
- KLF5 (KLF transcription factor 5)
- RASA1 (RAS p21 protein activator 1)
- PBK (PDZ binding kinase)
- MLF2 (myeloid leukemia factor 2)
- AKT1 (AKT serine/threonine kinase 1)
- NSUN5 (NOP2/Sun RNA methyltransferase 5)
- S100A10 (S100 calcium binding protein A10)
- CUL1 (cullin 1)
- CXADR (CXADR cell adhesion molecule)
- EIF4EBP1 (eukaryotic translation initiation factor 4E binding protein 1)
- TOP2A (DNA topoisomerase II alpha)
- EWSR1 (EWS RNA binding protein 1)
- MNT (MAX network transcriptional repressor)
- CCNA1 (cyclin A1)
- MBP (myelin basic protein)
- BUB1B (BUB1 mitotic checkpoint serine/threonine kinase B)
- MDM2 (MDM2 proto-oncogene)
- CDC42 (cell division cycle 42)
- DROSHA (drosha ribonuclease III)
- NCAM1 (neural cell adhesion molecule 1)
- CCND1 (cyclin D1)
- S100A9 (S100 calcium binding protein A9)
- KRT7 (keratin 7)
- MIR210 (microRNA 210)
- CALB2 (calbindin 2)
- HGS (hepatocyte growth factor-regulated tyrosine kinase substrate)
- MTAP (methylthioadenosine phosphorylase)
- SLC2A1 (solute carrier family 2 member 1)
- TSPAN31 (tetraspanin 31)
- WT1 (WT1 transcription factor)
- TP73 (tumor protein p73)
- PGM1 (phosphoglucomutase 1)
- PKN1 (protein kinase N1)
- PDCD4 (programmed cell death 4)
- CHL1 (cell adhesion molecule L1 like)
- PTEN (phosphatase and tensin homolog)
- FOXO4 (forkhead box O4)
- DNAJB1 (DnaJ heat shock protein family (Hsp40) member B1)
- PDGFB (platelet derived growth factor subunit B)
- NOP2 (NOP2 nucleolar protein)
- HMGA1 (high mobility group AT-hook 1)
- DAB2 (DAB adaptor protein 2)
- CCN1 (cellular communication network factor 1)
- USH2A (usherin)
- ANKRD11 (ankyrin repeat domain 11)
- AURKA (aurora kinase A)
- GAP43 (growth associated protein 43)
- FSCN3 (fascin actin-bundling protein 3)
- BIRC5 (baculoviral IAP repeat containing 5)
- PIP (prolactin induced protein)
- PAX8 (paired box 8)
- KMT2A (lysine methyltransferase 2A)
- PMEL (premelanosome protein)
- CDX2 (caudal type homeobox 2)
- TAP1 (transporter 1, ATP binding cassette subfamily B member)
- PTCH1 (patched 1)
- SST (somatostatin)
- TYR (tyrosinase)
- CHGA (chromogranin A)
- PROS1 (protein S)
